Pathway: M phase pathway
Species: Homo sapiens
Database: Rat Genome Database Pathway Ontology annotations
Description: The series of events underlying mitosis (M phase), in turn comprised of several phases, involving nuclear division and cytokinesis and resulting in the formation of two daughter cells.
Identifier: PW:0000092
Parent terms: part of cell cycle pathway, mitotic
Evidence codes: IEA electronic annotation

Genes annotated directly (1):
- NUDC (nuclear distribution C, dynein complex regulator): IEA
